Disease: lymphedema
Species: Homo sapiens
Database: GenCC gene-disease validity submissions
Identifier: MONDO:0019297

Genes (2):
- HGF (hepatocyte growth factor): strong (autosomal dominant, PanelApp Australia) PMID:19576567 PMID:38676400
- ARAP3 (ArfGAP with RhoGAP domain, ankyrin repeat and PH domain 3): moderate (autosomal dominant, PanelApp Australia) PMID:32908855
